Organism: Homo sapiens
Source: Harmonizome dataset HuGE Navigator Gene-Phenotype Associations
Set type: phenotype
Association: gene-phenotype associations by automated GWAS curation
Measurement: genetic association by text-mining

Genes (9):
HLA-DQB1, IL6, COMT, IL10, HLA-DRB1, TNF, MIF, IFNG, SLC6A4

Gene set: Alphavirus Infections
